DSE
Homo sapiens, miEAA, NPInter mature

microRNAs (32):
hsa-miR-493-3p, hsa-miR-3140-3p, hsa-miR-374b-3p, hsa-miR-3143, hsa-miR-543, hsa-miR-4262, hsa-miR-664a-3p, hsa-miR-548d-3p, hsa-miR-181b-5p, hsa-miR-505-3p, hsa-miR-551b-3p, hsa-miR-494-3p, hsa-miR-570-3p, hsa-miR-151a-3p, hsa-miR-590-3p, hsa-miR-181a-3p, hsa-miR-9-3p, hsa-miR-374a-3p, hsa-miR-299-3p, hsa-miR-421, hsa-miR-548m, hsa-miR-2052, hsa-miR-3154, hsa-miR-3185, hsa-miR-3123,
hsa-miR-633, hsa-miR-15b-3p, hsa-miR-488-3p, hsa-miR-369-3p, hsa-miR-181c-3p, hsa-miR-181d-5p, hsa-miR-548x-3p
